# positive regulation of CD8-positive, alpha-beta T cell activation (GO:2001187)

Organism: Homo sapiens
Source: miEAA, GO Annotations indirect mature

microRNAs (58):
- hsa-miR-10a-5p
- hsa-miR-10b-5p
- hsa-miR-122-5p
- hsa-miR-124-3p
- hsa-miR-1249-5p
- hsa-miR-139-3p
- hsa-miR-143-5p
- hsa-miR-148a-3p
- hsa-miR-148b-3p
- hsa-miR-149-3p
- hsa-miR-152-3p
- hsa-miR-183-5p
- hsa-miR-2110
- hsa-miR-218-5p
- hsa-miR-296-3p
- hsa-miR-3135b
- hsa-miR-3175
- hsa-miR-339-5p
- hsa-miR-3620-3p
- hsa-miR-3652
- hsa-miR-3672
- hsa-miR-4430
- hsa-miR-4493
- hsa-miR-450a-2-3p
- hsa-miR-4510
- hsa-miR-4524a-3p
- hsa-miR-4534
- hsa-miR-455-3p
- hsa-miR-4670-3p
- hsa-miR-4728-5p
- hsa-miR-4756-3p
- hsa-miR-500b-3p
- hsa-miR-504-3p
- hsa-miR-509-3p
- hsa-miR-5582-5p
- hsa-miR-605-3p
- hsa-miR-6126
- hsa-miR-6127
- hsa-miR-6129
- hsa-miR-6130
- hsa-miR-6133
- hsa-miR-615-3p
- hsa-miR-6770-5p
- hsa-miR-6773-3p
- hsa-miR-6785-5p
- hsa-miR-6797-5p
- hsa-miR-6810-5p
- hsa-miR-6825-5p
- hsa-miR-6854-5p
- hsa-miR-6857-5p
- hsa-miR-6864-3p
- hsa-miR-6879-3p
- hsa-miR-6883-5p
- hsa-miR-767-5p
- hsa-miR-8060
- hsa-miR-8082
- hsa-miR-9-5p
- hsa-miR-92a-3p
